amelogenesis imperfecta hypomaturation type 2A3
Rattus norvegicus, Alliance of Genome Resources disease annotations

An amelogenesis imperfecta caused by homozygous mutation in the WDR72 gene.

Identifier: DOID:0110061
Synonyms: AI2A3; amelogenesis imperfecta hypomaturation type IIA3; amelogenesis imperfecta type IIA3; WDR72-RELATED DISORDER
Parent terms: is a autosomal recessive disease; is a Amelogenesis Imperfecta Hypomaturation Type
Evidence codes: IEA electronic annotation

Associated genes (1):
- Wdr72 (WD repeat domain 72): implicated via orthology, IEA based on WDR72 (Hsa), Wdr72 (Mmu)
